Compounds and their targets, Probes & Drugs
Organism: Homo sapiens

PD180083: GRM5 (biochemical pActivity 5.64)
PD179799: GRM5 (biochemical pActivity 5.68)
PD180825: GRM5 (biochemical pActivity 5.68)
PD183043: GRM5 (biochemical pActivity 5.68)
PD180375: GRM5 (biochemical pActivity 5.72); GRM1 (cellular pActivity 4.6)
PD181480: GRM5 (biochemical pActivity 5.74; cellular pActivity 5.23)
PD179776: GRM5 (biochemical pActivity 5.81)
PD183047: GRM5 (biochemical pActivity 5.81)
PD181333: GRM5 (biochemical pActivity 5.82; cellular pActivity 4.9)
PD181334: GRM5 (biochemical pActivity 5.93; cellular pActivity 5.74)
PD180949: GRM5 (biochemical pActivity 5.94)
PD181413: GRM5 (biochemical pActivity 5.97; cellular pActivity 4.97)
PD180789: GRM5 (biochemical pActivity 6.05)
PD180683: GRM5 (biochemical pActivity 6.06)
PD180555: GRM5 (biochemical pActivity 6.07)
PD218201: GRM5 (biochemical pActivity 6.08)
PD181348: GRM5 (biochemical pActivity 6.12; cellular pActivity 6.54)
PD186850: GRM5 (biochemical pActivity 6.13; cellular pActivity 7.02); GRM1 (cellular pActivity 6.15)
PD181305: GRM5 (biochemical pActivity 6.19; cellular pActivity 5.26)
PD180684: GRM5 (biochemical pActivity 6.1; cellular pActivity 7.3)
PD181694: GRM5 (biochemical pActivity 6.21)
PD180556: GRM5 (biochemical pActivity 6.23)
PD182425: GRM5 (biochemical pActivity 6.31; cellular pActivity 6.32)
PD180884: GRM5 (biochemical pActivity 6.36)
PD182086: GRM5 (biochemical pActivity 6.37)
PD174473: GRM5 (biochemical pActivity 6.42)
SIB-1757: GRM5 (biochemical pActivity 6.45)
SIB-1893: GRM5 (biochemical pActivity 6.48)
PD181349: GRM5 (biochemical pActivity 6.48; cellular pActivity 5.27)
PD218493: GRM5 (biochemical pActivity 6.4; cellular pActivity 6.7)
PD181760: GRM5 (biochemical pActivity 6.5)
PD186714: GRM5 (biochemical pActivity 6.52; cellular pActivity 7.4)
PD180841: GRM5 (biochemical pActivity 6.57)
PD180560: GRM5 (biochemical pActivity 6.59)
PD186849: GRM5 (biochemical pActivity 6.6; cellular pActivity 6.91); GRM1 (cellular pActivity 6.02)
A-794282: GRM5 (biochemical pActivity 6.71; cellular pActivity 6.36); GRM1 (allosteric modulator; biochemical pActivity 8.52; cellular pActivity 8.52)
PD180885: GRM5 (biochemical pActivity 6.72)
PD174474: GRM5 (biochemical pActivity 6.77)
PD243486: GRM5 (biochemical pActivity 6.7; cellular pActivity 7.4)
PD180950: GRM5 (biochemical pActivity 6.85)
